CRISPLD2
Homo sapiens, miEAA, miRTarBase mature

microRNAs (162):
hsa-miR-335-5p, hsa-miR-197-3p, hsa-miR-4478, hsa-miR-548p, hsa-miR-17-5p, hsa-miR-3689a-3p, hsa-miR-1910-3p, hsa-miR-28-5p, hsa-miR-4430, hsa-miR-6511a-5p, hsa-miR-6515-3p, hsa-miR-7977, hsa-miR-3139, hsa-miR-6131, hsa-miR-6511a-3p, hsa-miR-4668-5p, hsa-miR-650, hsa-miR-302b-3p, hsa-miR-765, hsa-miR-504-3p, hsa-miR-3652, hsa-miR-6796-3p, hsa-miR-6078, hsa-miR-520a-3p, hsa-miR-30b-3p,
hsa-miR-520h, hsa-miR-4638-5p, hsa-miR-3120-3p, hsa-miR-2355-3p, hsa-miR-1203, hsa-miR-4722-3p, hsa-miR-6499-3p, hsa-miR-383-3p, hsa-miR-6894-5p, hsa-miR-20b-5p, hsa-miR-6807-5p, hsa-miR-1273h-5p, hsa-miR-3135b, hsa-miR-6741-3p, hsa-miR-4329, hsa-miR-2276-3p, hsa-miR-6884-5p, hsa-miR-148a-5p, hsa-miR-766-5p, hsa-miR-4284, hsa-miR-5001-3p, hsa-miR-6791-3p, hsa-miR-6773-3p, hsa-miR-7853-5p, hsa-miR-676-3p,
hsa-miR-5584-3p, hsa-miR-6511b-3p, hsa-miR-5693, hsa-miR-3194-3p, hsa-miR-7111-3p, hsa-miR-186-3p, hsa-miR-381-3p, hsa-miR-1307-3p, hsa-miR-4731-5p, hsa-miR-302d-3p, hsa-miR-24-3p, hsa-miR-4707-3p, hsa-miR-6081, hsa-miR-665, hsa-miR-106a-5p, hsa-miR-4252, hsa-miR-93-5p, hsa-miR-520e-3p, hsa-miR-6727-3p, hsa-miR-149-3p, hsa-miR-574-5p, hsa-miR-6768-5p, hsa-miR-1827, hsa-miR-6761-5p, hsa-miR-150-5p,
hsa-miR-6134, hsa-miR-6790-3p, hsa-miR-6867-5p, hsa-miR-3613-3p, hsa-miR-3182, hsa-miR-4711-3p, hsa-miR-3612, hsa-miR-105-5p, hsa-miR-520c-3p, hsa-miR-4251, hsa-miR-143-5p, hsa-miR-6829-3p, hsa-miR-6799-5p, hsa-miR-3663-5p, hsa-miR-2467-3p, hsa-miR-302a-3p, hsa-miR-7854-3p, hsa-miR-4717-3p, hsa-miR-300, hsa-miR-3689b-3p, hsa-miR-6890-3p, hsa-miR-302c-3p, hsa-miR-8485, hsa-miR-6504-3p, hsa-miR-7154-3p,
hsa-miR-1233-5p, hsa-miR-520d-5p, hsa-miR-619-5p, hsa-miR-4659a-3p, hsa-miR-8057, hsa-miR-520g-3p, hsa-miR-6867-3p, hsa-miR-4768-3p, hsa-miR-3689c, hsa-miR-512-3p, hsa-miR-520d-3p, hsa-miR-3929, hsa-miR-519d-3p, hsa-miR-5089-5p, hsa-miR-7162-3p, hsa-miR-3192-5p, hsa-miR-485-5p, hsa-miR-642a-5p, hsa-miR-614, hsa-miR-526b-3p, hsa-miR-4643, hsa-miR-2114-3p, hsa-miR-302e, hsa-miR-20a-5p, hsa-miR-215-3p,
hsa-miR-6779-5p, hsa-miR-520b-3p, hsa-miR-7107-5p, hsa-miR-6506-5p, hsa-miR-4266, hsa-miR-8064, hsa-miR-651-5p, hsa-miR-4634, hsa-miR-1234-3p, hsa-miR-6812-3p, hsa-miR-6778-5p, hsa-miR-6843-3p, hsa-miR-524-5p, hsa-miR-708-5p, hsa-miR-661, hsa-miR-373-3p, hsa-miR-6785-5p, hsa-miR-6836-3p, hsa-miR-4802-5p, hsa-miR-6823-3p, hsa-miR-4695-5p, hsa-miR-7106-5p, hsa-miR-1247-3p, hsa-miR-6778-3p, hsa-miR-6848-3p,
hsa-miR-106b-5p, hsa-miR-6883-5p, hsa-miR-4303, hsa-miR-22-5p, hsa-miR-4659b-3p, hsa-miR-5589-5p, hsa-miR-6821-3p, hsa-miR-4802-3p, hsa-miR-7160-5p, hsa-miR-4728-5p, hsa-miR-6780a-5p, hsa-miR-372-3p
